# positive regulation of the force of heart contraction by epinephrine

Organism: Mus musculus
Source: Gene Ontology annotations
Aspect: biological process
Evidence codes: ISO sequence orthology

The process in which the secretion of epinephrine into the bloodstream or released from nerve endings modulates the force of heart muscle contraction.

Genes annotated directly (1):
- Adrb2 (adrenergic receptor, beta 2): involved in, ISO

Identifier: GO:0003059
Synonyms: adrenaline cardiac inotropy; adrenaline regulation of the strength of heart muscle contraction; epinephrine cardiac inotropy; increased force of heart contraction by epinephrine
Parent terms: is a positive regulation of the force of heart contraction by chemical signal; part of positive regulation of the force of heart contraction by epinephrine-norepinephrine
